Organism: Mus musculus
Source: Mouse Genome Informatics, Mammalian Phenotype annotations of single-gene genotypes

Genes whose perturbation gives this phenotype (7):
- Ocln (occludin): Ocln<tm2Sts>/Ocln<tm2Sts> PMID:11102513; Ocln<Gt(ROSA)39Tshi>/Ocln<Gt(ROSA)39Tshi> PMID:16679411; Ocln<tm1Tshi>/Ocln<tm1Tshi> PMID:16679411
- Il2ra (interleukin 2 receptor, alpha chain): Il2ra<tm1Dw>/Il2ra<tm1Dw> PMID:17207605
- Atl1 (atlastin GTPase 1): Atl1<tm1.2Cbla>/Atl1<tm1.2Cbla> PMID:35348668
- Il2 (interleukin 2): Il2<tm1Hor>/Il2<tm1Hor> PMID:17207605
- Nkx3-1 (NK3 homeobox 1): Nkx3-1<tm1Hha>/Nkx3-1<tm1Hha> PMID:10906459
- Socs2 (suppressor of cytokine signaling 2): Socs2<tm1Wehi>/Socs2<tm1Wehi> PMID:10890450
- Marveld2 (MARVEL (membrane-associating) domain containing 2): Marveld2<tm1.1Sria>/Marveld2<tm1.1Sria> PMID:23979167

Further genes annotated to more specific terms (5):
Ece1 Fgf10 Fgfr2 Prdm16 Rxra

Phenotype: abnormal salivary gland duct morphology
any structural anomaly of the tubular canals that carry saliva
Identifier: MP:0009517
Parent terms: is a abnormal salivary gland morphology
Child terms with annotated genes: decreased ductal branching in the palatine gland (1); narrow salivary ducts (1); abnormal submandibular duct morphology (4); abnormal sublingual duct morphology (3)
